# trichome

Organism: Drosophila melanogaster
Source: FlyBase phenotype annotations (phenotypic class, or the anatomical structure affected)

Non-innervated projection of the cuticle around an actin-rich cellular process of an underlying epidermal cell.

Genes whose perturbation gives this phenotype (29):
- fw (furrowed): fw<42> PMID:23973164
- stan (starry night): stan<E59> (somatic clone) PMID:15329345
- fy (fuzzy): fy<1> PMID:9510034
- Vang (Van Gogh): Vang<stbm-6> PMID:9463361; Vang<stbm-6> PMID:15329345; Vang<stbm-6> (somatic clone) PMID:15329345; 1 more
- ovo (ovo): ovo<svb-R9> (absent, embryonic stage) PMID:38335295
- twf (twinfilin): twf<EP3701> PMID:11724820
- fj (four-jointed): fj<d1> (cell non-autonomous, somatic clone) PMID:20434337
- tilO: tilO<1> (somatic clone); tilO<1> (somatic clone) PMID:8011334
- ft (fat): ft<k07918> PMID:10842062
- Abd-B (Abdominal B): Abd-B<unspecified> (cell autonomous, ectopic, somatic clone) PMID:11152632
- spag (spaghetti): spag<k12101> PMID:9491068
- Go (Gold tip): Go<1> (cold sensitive)
- flz (filzig): flz<unspecified> (embryonic stage)
- f (forked): f<36a>
- l(2)k11560 (lethal (2) k11560): l(2)k11560<k11560> PMID:9491068
- dsh (dishevelled): dsh<1> PMID:12072470; dsh<1> PMID:31091453
- nero (nero): nero<1> (somatic clone) PMID:19546244
- sha (shavenoid): sha<unspecified>; sha<1>
- kmr (kramer): kmr<2> PMID:31091453; kmr<1> PMID:31091453
- Taldo (Transaldolase): tal<pri-1> (absent, embryonic stage) PMID:38335295
- pk (prickle): pk<GO12> PMID:15329345; pk<sple-1>; pk<pk-sple-13> (somatic clone, cell autonomous) PMID:15329345; 2 more
- mis (misproportioned): mis<1> (female)
- l(2)k07620 (lethal (2) k07620): l(2)k07620<k07620> PMID:9491068
- fz (frizzled): fz<15> (somatic clone) PMID:15329345; fz<unspecified> PMID:15329345; fz<15> (somatic clone, cell non-autonomous) PMID:15329345
- mwh (multiple wing hairs): mwh<unspecified> (dorsal, somatic clone) PMID:10331974
- Ubx (Ultrabithorax): Ubx<ΔQA> PMID:16267091; Ubx<Ia.hs> (posterior) PMID:9853753; Ubx<st1> (posterior) PMID:9853753
- ds (dachsous): ds<unspecified> PMID:17075008
- hth (homothorax): hth<Meis1-P2> (adult stage, ectopic) PMID:39804927
- Cdk1 (Cyclin-dependent kinase 1): Cdk1<E1-24> (somatic clone) PMID:15110045

Further genes annotated to more specific terms (126):
Akt Ankrd49 aos Apc2 app arm Asx Ata ATP6AP2 Bdbt ber bi borr brk Bsb Bx Cdc42 ci Cip4 ck Cul3 CycE da dachs danr
dco Ddc Delta dgo Dhod dia Diap1 Dipr Dis3l2 Dlish Dll Dora dpp ea ed Egfr Eip93F en En(en)eg-1 exd flr frtz fry fu Galphao
Gart gish Gli grh gt Gug H hh Hr3 hry in jbug jumu kkv knk l(2)28Aa l(3)Me10 lin lqfR mats Mbs Mnt mo msn Myb
N Nab2 not numb osa Parp1 PDZ-GEF Pfas Pgcl ply pnt ptc Pten puc Rab23 Raf Ras85D RasGAP1 raw Rbsn-5 rho Rho1 rib Rok S
Sac1 sax sbb scrib sens Ser sgg SMC3 sn spen spi Splotched Src42A ss ssh strb thv trc tsl tsr tws ultA Vps35 wg wts
y

Identifier: FBbt:00004979
Parent terms: is a cuticular specialization
Child terms with annotated genes: wing hair (106); hypandrial hair (1); larval dorsal hair (25); bract (22); arista lateral (6)
